Organism: Mus musculus
Source: Mouse Genome Informatics, Mammalian Phenotype annotations of single-gene genotypes

Genes whose perturbation gives this phenotype (2):
- Fras1 (Fraser extracellular matrix complex subunit 1): Fras1<bl>/Fras1<tm1.2Pjsc> PMID:22730198
- Lgr4 (leucine-rich repeat-containing G protein-coupled receptor 4): Lgr4<tm1.1(cre/ERT2)Npa>/Lgr4<tm1.1(cre/ERT2)Npa> PMID:24680895

Further genes annotated to more specific terms (25):
Ace, Bcl2, Bdkrb2, Bicc1, Cldn17, Col4a1, Crim1, Dcn, Glis2, Glis3, Gne, Invs, Lepr, Mitf, Mxi1, Nphs1, Pja2, Pkd2, Pkhd1, Rrm2b, Sctr, Tns1, Uox, Wt1, Wwtr1

Phenotype: abnormal glomerular capsule space morphology
any structural anomaly of the luminal region between the glomerular capsule visceral and parietal layers, into which filtrate enters after passing through the filtration barrier from the glomerular capillaries
Identifier: MP:0011499
Synonyms: abnormal Bowman's space morphology; abnormal glomerular urinary space morphology
Parent terms: is a abnormal renal glomerular capsule morphology
Child terms with annotated genes: decreased glomerular capsule space (2); increased glomerular capsule space (23)
